Organism: Gallus gallus
Source: Gene Ontology annotations
Aspect: cellular component
Evidence codes: IBA biological aspect of ancestor; IDA direct assay; IEA electronic annotation

Genes annotated directly (9):
- UQCRQ (ubiquinol-cytochrome c reductase complex III subunit VII): part of, IEA; IBA
- UQCRFS1 (ubiquinol-cytochrome c reductase, Rieske iron-sulfur polypeptide 1): part of, IBA; IEA
- UQCRC2 (ubiquinol-cytochrome c reductase core protein II): part of, IBA; IEA
- UQCR11 (ubiquinol-cytochrome c reductase, complex III subunit XI): part of, IEA
- UQCRC1 (ubiquinol-cytochrome c reductase core protein 1): part of, IEA
- CYTB (cytochrome b): part of, IEA; IBA
- UQCRB (ubiquinol-cytochrome c reductase binding protein): part of, IEA
- UQCR10 (ubiquinol-cytochrome c reductase, complex III subunit X): part of, IEA; IBA
- MT-CYB: part of, IDA PMID:22690928; IEA; IBA

GO term: respiratory chain complex III
A protein complex that transfers electrons from ubiquinol to cytochrome c and translocates two protons across a membrane. The complex contains a core structure of three catalytic subunits: cytochrome b, the Rieske iron sulfur protein (ISP), and cytochrome c1, which are arranged in an integral membrane-bound dimeric complex; additional subunits are present, and vary among different species.
Identifier: GO:0045275
Synonyms: complex III; cytochrome bc(1) complex; cytochrome bc1 complex; ubiquinol-cytochrome c oxidoreductase complex; ubiquinol-cytochrome-c reductase complex
Parent terms: is a cytochrome complex; is a respiratory chain complex; is a transmembrane transporter complex; is a oxidoreductase complex
